Gene set: Pulmonary Hypertension
Species: Homo sapiens
Database: Enrichr library GeDiPNet 2023
Set type: genes associated with a disease
Resource: http://gedipnet.bicnirrh.res.in/

Genes (19):
SMAD1, TBX4, AQP1, KCNA5, BMPR1B, ACVRL1, HDAC5, HDAC1, SOX17, ATP13A3, ENG, HDAC4, GDF2, CAV1, EIF2AK4, KCNK3, SMAD4, SMAD9, BMPR2
